cervical cancer
Rattus norvegicus, Alliance of Genome Resources disease annotations

A female reproductive organ cancer that is located in the cervix.

Identifier: DOID:4362
Synonyms: cancer of cervix; cancer of the cervix; cancer of the uterine cervix; cervix cancer; cervix cancers; cervix uteri cancer
Parent terms: is a uterine cancer; is a Uterine Cervical Neoplasms
Child terms with annotated genes: cervix carcinoma (47)
Evidence codes: IEA electronic annotation

Associated genes (86):
- Kmt2e (lysine methyltransferase 2E): implicated via orthology, IEA based on KMT2E (Hsa)
- Notch2 (notch receptor 2): implicated via orthology, IEA based on N (Dme)
- Kdm3a (lysine demethylase 3A): implicated via orthology, IEA based on KDM3A (Hsa)
- Erbb4 (erb-b2 receptor tyrosine kinase 4): marker via orthology, IEA based on ERBB4 (Hsa)
- Med4 (mediator complex subunit 4): marker via orthology, IEA based on MED4 (Hsa)
- Mmp1b (matrix metallopeptidase 1b (interstitial collagenase)): implicated via orthology, IEA based on MMP1 (Hsa)
- Ptpn11 (protein tyrosine phosphatase, non-receptor type 11): marker via orthology, IEA based on PTPN11 (Hsa)
- Sf3b4 (splicing factor 3B subunit 4): implicated via orthology, IEA based on SF3B4 (Hsa) | marker via orthology, IEA based on SF3B4 (Hsa)
- RT1-M10-ps4 (RT1 class I, locus M10, pseudogene 4): implicated via orthology, IEA based on HLA-B (Hsa)
- RT1-CE1 (RT1 class I, locus1): implicated via orthology, IEA based on HLA-B (Hsa)
- H2-m10.6l (histocompatibility 2, M region locus 10.6 like): implicated via orthology, IEA based on HLA-B (Hsa)
- Bsg (basigin): marker via orthology, IEA based on BSG (Hsa)
- Cd55 (CD55 molecule (Cromer blood group)): marker via orthology, IEA based on CD55 (Hsa)
- Hoxb13 (homeo box B13): marker via orthology, IEA based on HOXB13 (Hsa)
- Ang (angiogenin): marker via orthology, IEA based on ANG (Hsa)
- Mthfr (methylenetetrahydrofolate reductase): implicated via orthology, IEA based on MTHFR (Hsa)
- RT1-CE14 (RT1 class I, locus CE14): implicated via orthology, IEA based on HLA-B (Hsa)
- Kmt2a (lysine methyltransferase 2A): implicated via orthology, IEA based on KMT2A (Hsa)
- RT1-B (RT1 class II, locus B): implicated via orthology, IEA based on HLA-DQB1 (Hsa)
- Spag5 (sperm associated antigen 5): marker via orthology, IEA based on SPAG5 (Hsa)
- Ndufs6 (NADH:ubiquinone oxidoreductase subunit S6): implicated via orthology, IEA based on NDUFS6 (Hsa)
- Rassf1 (Ras association domain family member 1): implicated via orthology, IEA based on RASSF1 (Hsa)
- Il10 (interleukin 10): marker via orthology, IEA based on IL10 (Hsa)
- Tnf (tumor necrosis factor): implicated via orthology, IEA based on TNF (Hsa)
- Mir152 (microRNA 152): marker via orthology, IEA based on MIR152 (Hsa)
- Tap1 (transporter 1, ATP binding cassette subfamily B member): implicated via orthology, IEA based on TAP1 (Hsa)
- Ebag9 (estrogen receptor binding site associated antigen 9): marker via orthology, IEA based on EBAG9 (Hsa)
- Insr (insulin receptor): implicated via orthology, IEA based on InR (Dme)
- Gstt1 (glutathione S-transferase theta 1): implicated via orthology, IEA based on GSTT1 (Hsa)
- RT1-CE16 (RT1 class I, locus CE16): implicated via orthology, IEA based on HLA-B (Hsa)
- RT1-CE11 (RT1 class I, locus CE11): implicated via orthology, IEA based on HLA-B (Hsa)
- Hras (HRas proto-oncogene, GTPase): implicated via orthology, IEA based on Ras85D (Dme)
- Ang2 (angiogenin, ribonuclease A family, member 2): marker via orthology, IEA based on ANG (Hsa)
- RT1-Hb-ps1 (RT1 class II, locus Hb, pseudogene 1): implicated via orthology, IEA based on HLA-DPB1 (Hsa)
- Bcl2l1 (Bcl2-like 1): marker via orthology, IEA based on BCL2L1 (Hsa)
- Cdc25a (cell division cycle 25A): implicated via orthology, IEA based on CDC25A (Hsa)
- Mmp1 (matrix metallopeptidase 1): implicated via orthology, IEA based on MMP1 (Hsa)
- Ndufs6-ps1 (NADH:ubiquinone oxidoreductase subunit S6, pseudogene 1): implicated via orthology, IEA based on NDUFS6 (Hsa)
- RT1-M2 (RT1 class Ib, locus M2): implicated via orthology, IEA based on HLA-B (Hsa)
- RT1-A1 (RT1 class Ia, locus A1): implicated via orthology, IEA based on HLA-B (Hsa)
- Pgm3 (phosphoglucomutase 3): marker via orthology, IEA based on PGM3 (Hsa)
- Ube3a (ubiquitin protein ligase E3A): implicated via orthology, IEA based on UBE3A (Hsa)
- Timp4 (TIMP metallopeptidase inhibitor 4): marker via orthology, IEA based on TIMP4 (Hsa)
- Smad2 (SMAD family member 2): implicated via orthology, IEA based on SMAD2 (Hsa)
- Casp3 (caspase 3): marker via orthology, IEA based on CASP3 (Hsa)
- Gstm2 (glutathione S-transferase mu 2): implicated via orthology, IEA based on GSTM1 (Hsa)
- Hspa8-ps23 (heat shock protein family A (Hsp70) member 8, pseudogene 23): marker via orthology, IEA based on HSPA8 (Hsa)
- Map2k6 (mitogen-activated protein kinase kinase 6): implicated via orthology, IEA based on MAP2K6 (Hsa)
- Gstm1 (glutathione S-transferase mu 1): implicated via orthology, IEA based on GSTM1 (Hsa)
- Fanca (FA complementation group A): implicated via orthology, IEA based on FANCA (Hsa)
- Nras (NRAS proto-oncogene, GTPase): marker via orthology, IEA based on NRAS (Hsa) | implicated via orthology, IEA based on Ras85D (Dme)
- Apex1 (apurinic/apyrimidinic endodeoxyribonuclease 1): marker via orthology, IEA based on APEX1 (Hsa)
- Il1b (interleukin 1 beta): implicated via orthology, IEA based on IL1B (Hsa)
- Tnfrsf10b (TNF receptor superfamily member 10b): implicated via orthology, IEA based on TNFRSF10A (Hsa)
- Mdc1 (mediator of DNA damage checkpoint 1): marker via orthology, IEA based on MDC1 (Hsa)
- Ptk2 (protein tyrosine kinase 2): marker via orthology, IEA based on PTK2 (Hsa)
- Tp73 (tumor protein p73): implicated via orthology, IEA based on TP73 (Hsa)
- Hrasl1 (HRas proto-oncogene, GTPase like 1): implicated via orthology, IEA based on Ras85D (Dme)
- Prkn (parkin RBR E3 ubiquitin protein ligase): marker via orthology, IEA based on PRKN (Hsa)
- Hspa8 (heat shock protein family A (Hsp70) member 8): marker via orthology, IEA based on HSPA8 (Hsa)
- Smad4 (SMAD family member 4): marker via orthology, IEA based on SMAD4 (Hsa)
- Kras (KRAS proto-oncogene, GTPase): implicated via orthology, IEA based on Ras85D (Dme)
- Notch1 (notch receptor 1): implicated via orthology, IEA based on N (Dme)
- Brca1 (BRCA1, DNA repair associated): implicated via orthology, IEA based on BRCA1 (Hsa)
- RT1-A2 (RT1 class Ia, locus A2): implicated via orthology, IEA based on HLA-B (Hsa)
- Ccnb1 (cyclin B1): marker via orthology, IEA based on CCNB1 (Hsa)
- Cdc25c (cell division cycle 25C): marker via orthology, IEA based on CDC25C (Hsa)
- Cdk1 (cyclin-dependent kinase 1): implicated via orthology, IEA based on CDK1 (Hsa)
- Insrr (insulin receptor-related receptor): implicated via orthology, IEA based on InR (Dme)
- RT1-CE2 (RT1 class I, locus CE2): implicated via orthology, IEA based on HLA-B (Hsa)
- Igf1r (insulin-like growth factor 1 receptor): implicated via orthology, IEA based on InR (Dme)
- Xrcc1 (X-ray repair cross complementing 1): implicated via orthology, IEA based on XRCC1 (Hsa)
- Ptpn6 (protein tyrosine phosphatase, non-receptor type 6): marker via orthology, IEA based on PTPN6 (Hsa)
- Tap2 (transporter 2, ATP binding cassette subfamily B member): implicated via orthology, IEA based on TAP2 (Hsa)
- RT1-S3 (RT1 class Ib, locus S3): implicated via orthology, IEA based on HLA-B (Hsa)
- Notch3 (notch receptor 3): implicated via orthology, IEA based on N (Dme)
- Cdh13 (cadherin 13): implicated via orthology, IEA based on CDH13 (Hsa)
- Mmp13 (matrix metallopeptidase 13): marker via orthology, IEA based on MMP13 (Hsa)
- Mir21 (microRNA 21): marker via orthology, IEA based on MIR21 (Hsa)
- Sos1 (SOS Ras/Rac guanine nucleotide exchange factor 1): marker via orthology, IEA based on SOS1 (Hsa)
- Hsc70-ps1 (heat shock cognate protein 70, pseudogene 1): marker via orthology, IEA based on HSPA8 (Hsa)
- RT1-Bb (RT1 class II, locus Bb): implicated via orthology, IEA based on HLA-DQB1 (Hsa)
- Birc2 (baculoviral IAP repeat-containing 2): marker via orthology, IEA based on BIRC2 (Hsa)
- Hnrnpc (heterogeneous nuclear ribonucleoprotein C): marker via orthology, IEA based on HNRNPC (Hsa)
- Map2k3 (mitogen activated protein kinase kinase 3): implicated via orthology, IEA based on MAP2K3 (Hsa)
- Zfhx3 (zinc finger homeobox 3): marker via orthology, IEA based on ZFHX3 (Hsa)

Further genes annotated to more specific terms (39):
Ptgs1 Tff1 Timp2 Bax-ps2 Erap1 Fos Fgf7 Pdpn Brip1 Bak1 Tsg101 Tmbim6 Cd82 Smad3 Bag1 Sparc Foxp3 Fgfr3 Adar Ccr4 Tnfrsf4 Efemp2 Tnfsf4 Fosl1 Ccnd3
Tk1 Tp53 Mgmt Tfrc Bax H19 Csf1r Cd9 Spink1 Ccl22 Spink1l Stk11 Mir31 Tymp
